microRNA set: NONHSAG038512
Species: Homo sapiens
Database: miEAA, NPInter mature

microRNAs (2):
hsa-miR-212-5p, hsa-miR-132-3p
